Compounds and their targets, Probes & Drugs
Organism: Homo sapiens
Each line gives the genes, then the name.

ACE (inhibitor; biochemical pActivity 8.5) -> TRANDOLAPRILAT
ACE (inhibitor; biochemical pActivity 8.7) -> IMIDAPRILAT
ACE (inhibitor; biochemical pActivity 8.75) -> ZOFENOPRILAT
ACE (inhibitor; biochemical pActivity 9.0) -> PERINDOPRILAT
ACE (inhibitor; biochemical pActivity 9.1) -> SPIRAPRILAT
ACE (inhibitor; biochemical pActivity 9.4) -> zofenopril
ACE (inhibitor; drug target) -> CILAZAPRIL
ACE (modulator; biochemical pActivity 8.52) -> MOEXIPRILAT
ACE (modulator; biochemical pActivity 8.85; cellular pActivity 9.9); MME (modulator; biochemical pActivity 8.3); APP (biochemical pActivity 6.7) -> OMAPATRILAT
ACE2 (activator; biochemical pActivity 4.7) -> XNT
ACE2 (biochemical pActivity 4.74); S (biochemical pActivity 4.74); REP (biochemical pActivity 4.54) -> jobosic acid
ACE2 (biochemical pActivity 5.51; cellular pActivity 5.51) -> SSAA09E2
ACE2 (biochemical pActivity 5.86); OPRM1 (cellular pActivity 7.68) -> PD167687
ACE2 (biochemical pActivity 6.0) -> [SAR1,ILE8]-ANGIOTENSIN II
ACE2 (biochemical pActivity 6.0) -> Angiotensin (1-7)
ACE2 (biochemical pActivity 6.0) -> Val-Tyr sardine peptidase
ACE2 (biochemical pActivity 7.0) -> TAPI-0
ACE2 (biochemical pActivity 7.32) -> Angiotensin III, human, mouse
ACE2 (biochemical pActivity 8.9); ACE (biochemical pActivity 4.4) -> (R)-MLN-4760
ACE2 (biochemical pActivity 9.0) -> GW280264X
ACE2 (cellular pActivity 6.16) -> Dihydro K22
ACE2 (inhibitor; biochemical pActivity 4.24; cellular pActivity 4.24) -> N-(2-Aminoethyl)-1-aziridineethanamine
ACE2 (inhibitor; biochemical pActivity 8.55) -> DX600
ACE2 (inhibitor; biochemical pActivity 8.72) -> GR1.4
ACE2 (inhibitor; biochemical pActivity 8.82) -> GR3.1.2
ACE2 (inhibitor; biochemical pActivity 9.2) -> BCY15291
ACER2 (cellular pActivity 6.0); ASAH1 (cellular pActivity 6.0) -> D-erythro-MAPP
ACHE (biochemical pActivity 10.57); CA2 (cellular pActivity 9.42); CA1 (cellular pActivity 9.25) -> PD217350
ACHE (biochemical pActivity 10.92); BCHE (biochemical pActivity 9.09) -> PD090249
ACHE (biochemical pActivity 4.0); CHRM1 (biochemical pActivity 4.22) -> BAZINAPRINE
ACHE (biochemical pActivity 4.01) -> PD166537
ACHE (biochemical pActivity 4.06) -> AChE-IN-84
ACHE (biochemical pActivity 4.13) -> PD222454
ACHE (biochemical pActivity 4.17) -> MARMESIN
ACHE (biochemical pActivity 4.17); BLAZ (inhibitor) -> CARBAMIC ACID
ACHE (biochemical pActivity 4.18); MAOA (cellular pActivity 4.45); MAOB (cellular pActivity 5.47) -> PD221784
ACHE (biochemical pActivity 4.19); PTPN1 (biochemical pActivity 4.0) -> Kaempferol-7-O-β-D-glucopyranoside
ACHE (biochemical pActivity 4.2) -> PD219057
ACHE (biochemical pActivity 4.2); PTPN1 (biochemical pActivity 5.37); AKR1B1 (biochemical pActivity 5.89) -> Apigenin-7-glucuronide
ACHE (biochemical pActivity 4.21) -> TRIMEDOXIME
